# Hypoparathyroidism

Organism: Homo sapiens
Source: Enrichr library Rare Diseases AutoRIF Gene Lists
Set type: genes associated with a disease
Resource: https://amp.pharm.mssm.edu/geneshot/

Genes (100):
EGFR, MIP, MAK, DGCR2, REN, GLA, GNAS, TNF, GCM2, CASR, VIT, BCR, NKX2-5, CA2, MAL, SIX1, EYA1, MOK, FMR1, CYP27B1, HAND2, ASL, CIT, POLE, DGCR8,
ITCH, AIRE, KIT, HP, CTNS, MSC, TNFRSF11B, CD4, TPO, UFD1, FOXP3, PTER, TBX5, CPM, CYP24A1, FES, BOLL, GAN, CHD7, CRK, TF, SCT, HLA-A, COMT, PRL,
SOX2, TRH, FGF23, TBCE, PTH1R, POMC, SOX3, MARS1, FAS, AGA, STS, IDE, AP2S1, SHF, DGCR6, PRODH, GSC, TRPM6, GATA3, C3, VDR, HLA-DRB1, ESS2, PTH, PTHLH,
MEN1, TG, FGF8, RHO, SMARCB1, CDC45, HIRA, SNAP29, CRKL, NODAL, GNA11, FAM111A, GNB1L, SRI, RAN, PTS, MAPK1, RET, ZDHHC8, MSN, PRKN, MARCO, CXCR4, TBX1, NPS
